S-methyl-5-thioadenosine phosphorylase activity
Schizosaccharomyces pombe, Gene Ontology annotations

Catalysis of the reaction: 5'-methylthioadenosine + phosphate = adenine + 5-methylthio-D-ribose 1-phosphate.

Identifier: GO:0017061
Synonyms: 5'-methylthioadenosine phosphorylase activity
Parent terms: is a purine-nucleoside phosphorylase activity
Aspect: molecular function
Evidence codes: IBA biological aspect of ancestor; IEA electronic annotation

Genes annotated directly (1):
- mta1 (S-methyl-5-thioadenosine phosphorylase): enables, IEA; IBA
